Relations of Homo sapiens PROZ in curated interaction databases, through Pathway Commons

PROZ interacts with ACOT9 (IntAct/BioGRID) [PMID 28514442]; ARVCF (IntAct/BioGRID) [PMID 28514442]; ATP23 (IntAct/BioGRID) [PMID 28514442, 33961781]; CDC6 (IntAct/BioGRID) [PMID 28514442, 33961781]; DNAJB9 (IntAct/BioGRID) [PMID 28514442, 33961781]; EGFL7 (IntAct/BioGRID) [PMID 28514442, 33961781]; ETV3 (IntAct/BioGRID) [PMID 28514442, 33961781]; F2 (HPRD) [PMID 2040612]; FOXF2 (IntAct/BioGRID) [PMID 28514442, 33961781]; FOXG1 (IntAct/BioGRID) [PMID 28514442, 33961781]; GNL3L (IntAct/BioGRID) [PMID 28514442, 33961781]; HIGD1A (IntAct/BioGRID) [PMID 28514442]; HNF4A (BIND) [PMID 14988562]; HSPA5 (IntAct/BioGRID) [PMID 28514442, 33961781]; INTS6 (IntAct/BioGRID) [PMID 28514442, 33961781]; IP6K3 (IntAct/BioGRID) [PMID 28514442, 33961781]; IQSEC1 (BioGRID) [PMID 33961781]; KANK2 (IntAct/BioGRID) [PMID 28514442, 33961781]; MAP2K7 (IntAct/BioGRID) [PMID 28514442, 33961781]; MELK (IntAct/BioGRID) [PMID 28514442, 33961781]; MLF1 (IntAct/BioGRID) [PMID 28514442, 33961781]; N4BP2L2 (IntAct/BioGRID) [PMID 28514442]; OR52W1 (IntAct/BioGRID) [PMID 28514442, 33961781]; RICTOR (IntAct/BioGRID) [PMID 28514442, 33961781]; SDF2L1 (IntAct/BioGRID) [PMID 28514442, 33961781].
PROZ interacts with SELENON (IntAct/BioGRID) [PMID 28514442, 33961781]; SENP1 (IntAct/BioGRID) [PMID 28514442, 33961781]; SERPINA10 (IntAct) [PMID 20427285]; SIK2 (IntAct/BioGRID) [PMID 28514442, 33961781]; SIPA1L2 (IntAct/BioGRID) [PMID 28514442, 33961781]; TUBA4A (IntAct/BioGRID) [PMID 28514442, 33961781]; TUBB3 (IntAct/BioGRID) [PMID 28514442]; TUBB8 (IntAct/BioGRID) [PMID 28514442, 33961781]; TYW3 (IntAct/BioGRID) [PMID 28514442]; ZNHIT6 (IntAct/BioGRID) [PMID 28514442].